Organism: Xenopus laevis
Source: Alliance of Genome Resources disease annotations
Evidence codes: IEA electronic annotation

Associated genes (5):
- ctla4.L (cytotoxic T-lymphocyte associated protein 4 L homeolog): implicated via orthology, IEA based on CTLA4 (Hsa)
- ctla4.S (cytotoxic T-lymphocyte associated protein 4 S homeolog): implicated via orthology, IEA based on CTLA4 (Hsa)
- fas.S (Fas cell surface death receptor S homeolog): implicated via orthology, IEA based on FAS (Hsa)
- faslg.L (Fas ligand L homeolog): implicated via orthology, IEA based on FASLG (Hsa)
- faslg.S (Fas ligand S homeolog): implicated via orthology, IEA based on FASLG (Hsa)

Further genes annotated to more specific terms (6):
casp10.L, casp10.S, casp8.L, nras.L, prkcd.L, prkcd.S

Disease: autoimmune lymphoproliferative syndrome
A hypersensitivity reaction type IV disease that is an inherited disorder in which the body cannot properly regulate the number of immune system cells (lymphocytes). It is characterized by the production of an abnormally large number of lymphocytes. Accumulation of excess lymphocytes results in enlargement of the lymph nodes, the liver, and the spleen.
Identifier: DOID:6688
Synonyms: ALPS; autoimmune lymphoproliferative syndromes; Canale-Smith syndrome
Parent terms: is a lymphoproliferative syndrome; is a hypersensitivity reaction type IV disease; is a autoimmune disease
Child terms with annotated genes: autoimmune lymphoproliferative syndrome type 2A (2); autoimmune lymphoproliferative syndrome type 2B (1); autoimmune lymphoproliferative syndrome type 4 (1); autoimmune lymphoproliferative syndrome type 3 (2)
